Organism: Homo sapiens
Source: Harmonizome dataset GeneSigDB Published Gene Signatures
Set type: PubMedID
Association: gene-PubMedID associations by PubMedID of publication reporting gene signature
Measurement: association by data aggregation

Genes (15):
H3-3A, TAF12, LHX2, SIX1, ARRDC3, ZFP36L1, KHDRBS3, ABLIM1, ZNF252P-AS1, EFNA1, CLK4, LARS1, TAC1, PSMA3, GRIK2

Gene list: 19855078-TableS2c
Study: PMID:19855078
Link: http://genesigdb.org/genesigdb/signaturedetail.jsp?signatureId=19855078-TableS2c
